Organism: Homo sapiens
Source: Harmonizome dataset DISEASES Experimental Gene-Disease Association Evidence Scores 2025
Set type: disease
Association: gene-disease associations by integrating evidence from experimental studies
Measurement: genetic association by data aggregation from genome-wide association and other genetic association studies

Genes (55):
- CEP128 (centrosomal protein 128)
- TSHR (thyroid stimulating hormone receptor)
- PDE8B (phosphodiesterase 8B)
- FAM227B (family with sequence similarity 227 member B)
- GALK2 (galactokinase 2)
- FGF7 (fibroblast growth factor 7)
- RSBN1 (round spermatid basic protein 1)
- HIPK1 (homeodomain interacting protein kinase 1)
- AP4B1 (adaptor related protein complex 4 subunit beta 1)
- PHTF1 (putative homeodomain transcription factor 1)
- DCLRE1B (DNA cross-link repair 1B)
- BCL2L15 (BCL2 like 15)
- PTPN22 (protein tyrosine phosphatase non-receptor type 22)
- SYT13 (synaptotagmin 13)
- PRDM11 (PR/SET domain 11)
- TMEM71 (transmembrane protein 71)
- PHF20L1 (PHD finger protein 20 like 1)
- MAF (MAF bZIP transcription factor)
- PDE10A (phosphodiesterase 10A)
- MICOS10 (mitochondrial contact site and cristae organizing system subunit 10)
- NBL1 (NBL1, DAN family BMP antagonist)
- CAPZB (capping actin protein of muscle Z-line subunit beta)
- DTWD1 (DTW motif tRNA-uridine aminocarboxypropyltransferase 1)
- LPP (LIM domain containing preferred translocation partner in lipoma)
- BTNL2 (butyrophilin like 2)
- TSBP1 (testis expressed basic protein 1)
- XPA (XPA, DNA damage recognition and repair factor)
- FOXE1 (forkhead box E1)
- CTLA4 (cytotoxic T-lymphocyte associated protein 4)
- ICOS (inducible T cell costimulator)
- PFKFB3 (6-phosphofructo-2-kinase/fructose-2,6-biphosphatase 3)
- IL2RA (interleukin 2 receptor subunit alpha)
- RBM17 (RNA binding motif protein 17)
- IL15RA (interleukin 15 receptor subunit alpha)
- POLR1C (RNA polymerase I and III subunit C)
- BACH2 (BACH transcriptional regulator 2)
- RASGRP1 (RAS guanyl releasing protein 1)
- TSLIG3B (tRNA splicing ligase complex subunit 3B)
- TAPBP (TAP binding protein)
- WDR46 (WD repeat domain 46)
- RING1 (ring finger protein 1)
- VPS52 (VPS52 subunit of GARP complex)
- HSD17B8 (hydroxysteroid 17-beta dehydrogenase 8)
- RPS18 (ribosomal protein S18)
- ZBTB22 (zinc finger and BTB domain containing 22)
- COL11A2 (collagen type XI alpha 2 chain)
- RXRB (retinoid X receptor beta)
- DAXX (death domain associated protein)
- PFDN6 (prefoldin subunit 6)
- B3GALT4 (beta-1,3-galactosyltransferase 4)
- RGL2 (ral guanine nucleotide dissociation stimulator like 2)
- SLC39A7 (solute carrier family 39 member 7)
- TRIM27 (tripartite motif containing 27)
- ATP6V1G3 (ATPase H+ transporting V1 subunit G3)
- PTPRC (protein tyrosine phosphatase receptor type C)

Gene list: Hyperthyroidism
A thyroid gland disease that involves an over production of thyroid hormone. (Human Disease Ontology, DOID_7998)
